Myeloproliferative disease
Homo sapiens, DisGeNET, curated associations

UMLS: C0027022
Class: Neoplastic Process

Associated genes (12):
- BCR (BCR activator of RhoGEF and GTPase): score 0.50; CTD; 1 papers
- CALR (calreticulin): score 0.50; CTD; 1 papers
- JAK2 (Janus kinase 2): score 0.50; CTD; 2 papers
- MPL (MPL proto-oncogene, thrombopoietin receptor): score 0.50; CTD; 1 papers
- FGFR1 (fibroblast growth factor receptor 1): score 0.40; CTD; 2 papers
- ZMYM2 (zinc finger MYM-type containing 2): score 0.40; CTD; 1 papers
- MECOM (MDS1 and EVI1 complex locus): score 0.35; CTD; 1 papers
- TERT (telomerase reverse transcriptase): score 0.34; CTD; 1 papers
- TP53 (tumor protein p53): score 0.34; CTD; 1 papers
- FGFR1OP2 (FGFR1 oncogene partner 2): score 0.31; CTD; 1 papers
- GSKIP (GSK3B interacting protein): score 0.30; CTD; 1 papers
- ATG2B (autophagy related 2B): score 0.30; CTD; 1 papers
